# syndecan binding

Organism: Gallus gallus
Source: Gene Ontology annotations
Aspect: molecular function
Evidence codes: IBA biological aspect of ancestor; IEA electronic annotation

Binding to syndecan, an integral membrane proteoglycan (250-300 kDa) associated largely with epithelial cells.

Genes annotated directly (1):
- SDCBP (syndecan binding protein): enables, IBA; IEA

Genes annotated directly: enables, IEA (4):
CHRD GPNMB HPSE TNC

Identifier: GO:0045545
Parent terms: is a proteoglycan binding
